# PD179479

Organism: Homo sapiens
Source: Probes & Drugs

Targets (4):
- OPRM1 (opioid receptor mu 1): cellular pActivity 4.98
- OPRK1 (opioid receptor kappa 1): cellular pActivity 5.84
- OPRL1 (opioid related nociceptin receptor 1): cellular pActivity 5.66
- OPRD1 (opioid receptor delta 1): cellular pActivity 4.82
